Set: NKX2-1 in Thyroid Dysgenesis (Hypothesis)
Species: Homo sapiens
Database: Enrichr library Elsevier Pathway Collection
Set type: genes taking part in a curated pathway
Resource: http://www.transgene.ru/disease-pathways/

Genes (16):
ADCYAP1 AGT DIO2 ERBB2 GH1 HSPA1A NKX2-1 PAX8 RET SLC26A4 SLC5A5 SMAD3 TG THPO TPO TSHR
